H4C3 (Homo sapiens): relations recorded in curated interaction databases (part 2 of 3)

H4C3 interacts with HIRIP3 (BioGRID) [PMID 22863883, 30804502]; HJURP (IntAct/BioGRID) [PMID 19410544, 20080577, 21478274, 33961781]; HLA-A (BIND) [PMID 15688035]; HLTF (BioGRID) [PMID 27248496, 30804502]; HMBOX1 (BioGRID) [PMID 30804502]; HMG20A (BioGRID) [PMID 27248496, 30804502]; HMG20B (BioGRID) [PMID 30804502]; HMGA1 (IntAct/BioGRID) [PMID 30021884, 30804502, 35271311]; HMGA2 (BioGRID) [PMID 36835656]; HMGB1 (IntAct/BioGRID) [PMID 29721183, 30804502]; HMGB2 (BioGRID) [PMID 27248496]; HMGN1 (BIND/BioGRID) [PMID 15345777, 30804502]; HMGN2 (IntAct/BioGRID) [PMID 30021884, 30804502]; HMGN3 (BioGRID) [PMID 30804502]; HMGN4 (BioGRID) [PMID 30804502, 33961781]; HMGN5 (BioGRID) [PMID 30804502, 35271311]; HMGXB4 (BioGRID) [PMID 30804502]; HNRNPA0 (BioGRID) [PMID 27248496, 30804502]; HNRNPA1 (BioGRID) [PMID 30804502]; HNRNPA2B1 (BioGRID) [PMID 27248496, 30804502]; HNRNPA3 (IntAct/BioGRID) [PMID 24502978, 27248496, 30804502]; HNRNPAB (BioGRID) [PMID 27248496, 30804502]; HNRNPC (BioGRID) [PMID 27248496, 30804502]; HNRNPCL2 (IntAct) [PMID 24502978]; HNRNPD (BioGRID) [PMID 26318153, 27248496, 30804502].
H4C3 interacts with HNRNPDL (BioGRID) [PMID 30804502]; HNRNPF (BioGRID) [PMID 30804502]; HNRNPH1 (IntAct/BioGRID) [PMID 24502978, 30804502]; HNRNPH2 (BioGRID) [PMID 30804502]; HNRNPH3 (BioGRID) [PMID 30804502]; HNRNPK (BioGRID) [PMID 30804502]; HNRNPL (BioGRID) [PMID 30804502]; HNRNPM (BioGRID) [PMID 30804502]; HNRNPR (BioGRID) [PMID 30804502, 35831314]; HNRNPU (IntAct/BioGRID) [PMID 24502978, 30804502]; HNRNPUL1 (BioGRID) [PMID 27248496, 30804502]; HNRNPUL2-BSCL2 (BioGRID) [PMID 30804502]; HOMEZ (BioGRID) [PMID 30804502]; HOXA10 (BioGRID) [PMID 30804502]; HOXA11 (BioGRID) [PMID 30804502]; HOXA3 (BioGRID) [PMID 30804502]; HOXC10 (BIND/BioGRID) [PMID 15616580, 30804502]; HOXC11 (BioGRID) [PMID 30804502]; HOXC8 (BIND) [PMID 15616580]; HOXC9 (BioGRID) [PMID 30804502]; HOXD9 (BioGRID) [PMID 30804502]; HP1BP3 (BioGRID) [PMID 30804502]; HPF1 (BioGRID) [PMID 27067600]; HSF1 (BioGRID) [PMID 36339263]; HSP90B1 (BioGRID) [PMID 27248496].
H4C3 interacts with HSPA1A (BioGRID) [PMID 27248496, 30804502]; HSPA1B (BioGRID) [PMID 27248496, 30804502]; HSPA4L (BioGRID) [PMID 27248496]; HSPA5 (BioGRID) [PMID 30804502, 35831314, 36042349]; HSPA6 (BioGRID) [PMID 30804502]; HSPA7 (IntAct/BioGRID) [PMID 27248496, 30021884, 30804502]; HSPA8 (BioGRID) [PMID 27248496, 30804502, 32687490]; HSPA9 (BioGRID) [PMID 30804502]; HSPB1 (BioGRID) [PMID 30804502]; HSPD1 (BioGRID) [PMID 30804502]; HSPH1 (BioGRID) [PMID 22863883, 27248496]; HTATSF1 (BioGRID) [PMID 30804502]; HTT (IntAct) [PMID 32814053]; HULC (BioGRID) [PMID 32572027]; IARS1 (BioGRID) [PMID 27248496]; IFI16 (BioGRID) [PMID 30804502]; IFI6 (BIND) [PMID 15502823]; IFNAR1 (BIND) [PMID 15345777]; IFNGR2 (BIND) [PMID 15345777]; IGFBP3 (BioGRID) [PMID 30725116]; IGFBP6 (BIND) [PMID 15616580]; IGSF3 (IntAct/BioGRID) [PMID 30021884]; IK (BioGRID) [PMID 30804502]; IKBIP (BioGRID) [PMID 30804502]; IL10RB (BIND) [PMID 15345777].
H4C3 interacts with IL12B (IntAct) [PMID 21310195]; IL2 (IntAct) [PMID 23543754]; ILF2 (BioGRID) [PMID 30804502]; ILF3 (BioGRID) [PMID 30804502]; ILVBL (BioGRID) [PMID 30804502]; IMPDH2 (BioGRID) [PMID 34079125]; ING1 (BioGRID) [PMID 30804502]; ING2 (BioGRID) [PMID 30804502]; ING3 (BioGRID) [PMID 30804502]; ING4 (BioGRID) [PMID 30804502]; ING5 (BioGRID) [PMID 30804502]; INIP (BioGRID) [PMID 30804502]; INO80 (IntAct/BioGRID) [PMID 19014934, 27248496, 29643506, 30804502]; INO80B (IntAct) [PMID 29643506]; INO80B-WBP1 (BioGRID) [PMID 30804502]; INO80C (BioGRID) [PMID 30804502]; INO80D (BioGRID) [PMID 30804502]; INO80E (BioGRID) [PMID 30804502]; INTS1 (BioGRID) [PMID 27248496, 30804502]; INTS10 (BioGRID) [PMID 30804502]; INTS11 (BioGRID) [PMID 30804502]; INTS12 (BioGRID) [PMID 30804502]; INTS13 (BioGRID) [PMID 30804502]; INTS14 (BioGRID) [PMID 27248496, 30804502]; INTS2 (BioGRID) [PMID 30804502].
H4C3 interacts with INTS3 (BioGRID) [PMID 30804502]; INTS4 (BioGRID) [PMID 30804502]; INTS5 (BioGRID) [PMID 30804502]; INTS6 (BioGRID) [PMID 30804502]; INTS7 (BioGRID) [PMID 30804502]; INTS9 (BioGRID) [PMID 30804502]; IPO4 (IntAct/BioGRID) [PMID 28514442, 33961781, 35831314]; IPO5 (BioGRID) [PMID 27248496]; IPO8 (BIND) [PMID 15616580]; IPO9 (IntAct) [PMID 24463511]; IQANK1 (IntAct) [PMID 24502978]; ISG20L2 (BioGRID) [PMID 30804502]; ISY1 (BioGRID) [PMID 30804502]; ITFG1 (BioGRID) [PMID 25437307]; ITGA4 (BioGRID) [PMID 22623428]; ITPR3 (BIND/BioGRID) [PMID 15688035, 30804502]; ITSN1 (BIND) [PMID 15345777]; IVL (IntAct) [PMID 26763441]; IWS1 (BioGRID) [PMID 30804502]; JADE1 (BioGRID) [PMID 29382722]; JADE3 (BioGRID) [PMID 30804502]; JAZF1 (BioGRID) [PMID 30804502]; JDP2 (BioGRID) [PMID 30804502]; JMJD1C (BioGRID) [PMID 30804502]; JMJD4 (IntAct) [PMID 24360279].
H4C3 interacts with JMJD6 (BioGRID) [PMID 22863883, 29373688]; JPH2 (IntAct/BioGRID) [PMID 30021884]; JRKL (BioGRID) [PMID 30804502]; JUN (IntAct/BioGRID) [PMID 25609649, 30804502]; JUNB (BioGRID) [PMID 30804502]; JUND (BioGRID) [PMID 30804502]; KANSL1 (BioGRID) [PMID 30804502]; KANSL2 (BioGRID) [PMID 30804502]; KANSL3 (BioGRID) [PMID 30804502]; KARS1 (BioGRID) [PMID 30804502]; KAT14 (BioGRID) [PMID 19103755, 30804502, 30890647]; KAT2A (BioGRID) [PMID 8684459, 14752096, 16096645, 16287840, 18206973, 30804502]; KAT2B (BIND/BioGRID) [PMID 8684459, 10777601, 10891493, 10958685, 11163245, 11818576 and 11 more]; KAT5 (IntAct/BioGRID) [PMID 10966108, 15005629, 16287840, 16844118, 19783983, 20351180 and 8 more]; KAT6A (BioGRID) [PMID 11742995, 17925393, 23431171, 26625199, 30804502, 36180891]; KAT7 (BioGRID) [PMID 15963510, 19393168, 20129055, 26625199, 27248496, 29382722 and 1 more]; KAT8 (BioGRID) [PMID 16227571, 19766566, 23415232, 30804502]; KCNAB1 (BIND) [PMID 15688037]; KCNJ15 (BIND) [PMID 15345777]; KDM1A (BioGRID) [PMID 30804502, 34079125]; KDM1B (BioGRID) [PMID 30804502]; KDM2A (IntAct/BioGRID) [PMID 24981860, 30804502]; KDM2B (BioGRID) [PMID 30804502]; KDM4A (IntAct/BioGRID) [PMID 16415788, 17190600, 22373579]; KDM4B (IntAct) [PMID 22373579].
H4C3 interacts with KDM5A (BioGRID) [PMID 30804502]; KDM6A (BioGRID) [PMID 30804502]; KHDRBS1 (BioGRID) [PMID 30804502]; KIF11 (BioGRID) [PMID 27248496]; KIF14 (BioGRID) [PMID 31586073]; KIF18B (BioGRID) [PMID 27248496, 30804502]; KIF20A (BioGRID) [PMID 30804502, 31586073]; KIF22 (BioGRID) [PMID 30804502]; KIF23 (BioGRID) [PMID 30804502, 31586073]; KIF2C (BioGRID) [PMID 30804502]; KIF3A (IntAct) [PMID 30021884]; KIF4A (BioGRID) [PMID 27248496, 30804502]; KLF13 (BioGRID) [PMID 30804502]; KLF16 (BioGRID) [PMID 30804502]; KLF4 (BioGRID) [PMID 30804502]; KLF5 (BioGRID) [PMID 30804502]; KLHL20 (BioGRID) [PMID 33961781]; KMT2A (BioGRID) [PMID 16878130, 20452361, 27248496, 30804502]; KMT2B (BioGRID) [PMID 30804502]; KMT2C (BioGRID) [PMID 30604749, 30804502, 31127101]; KMT2D (BioGRID) [PMID 30604749, 30804502, 31127101]; KMT5A (IntAct/BioGRID) [PMID 12121615, 15933069, 15933070, 15964846, 18418072, 18512960 and 3 more]; KMT5B (BioGRID) [PMID 15145825]; KMT5C (BioGRID) [PMID 15145825]; KNOP1 (BioGRID) [PMID 30804502].
H4C3 interacts with KPNA2 (BioGRID) [PMID 30804502]; KPNA4 (IntAct) [PMID 22810585]; KPNA5 (IntAct) [PMID 22810585]; KPNB1 (BioGRID) [PMID 30804502]; KRR1 (BioGRID) [PMID 33961781]; KRT17 (BioGRID) [PMID 29859926]; KRT18 (BioGRID) [PMID 27248496, 30804502]; KRT19 (BioGRID) [PMID 27248496]; KRT6B (BIND) [PMID 15616580]; KRT8 (BIND/BioGRID) [PMID 15616580, 27248496]; KRTAP6-3 (BIND) [PMID 15345777]; KTN1 (BioGRID) [PMID 30804502]; L3MBTL1 (IntAct/BioGRID) [PMID 16415788, 17540172, 18026117]; L3MBTL2 (BioGRID) [PMID 20385135, 21596310, 24369422, 30804502]; L3MBTL3 (BioGRID) [PMID 30804502]; LAMA4 (BIND) [PMID 15688035]; LARP1B (IntAct/BioGRID) [PMID 30021884]; LARP7 (BioGRID) [PMID 26725010, 29845934]; LARS1 (BioGRID) [PMID 27248496]; LAS1L (BioGRID) [PMID 30804502]; LATS1 (BioGRID) [PMID 35941108]; LBR (BioGRID) [PMID 22052904, 30804502]; LCA5L (BIND) [PMID 15345777]; LCOR (BioGRID) [PMID 30804502]; LDLR (BioGRID) [PMID 30804502].
H4C3 interacts with LEMD2 (BioGRID) [PMID 30804502]; LEMD3 (BioGRID) [PMID 30804502]; LEO1 (BioGRID) [PMID 30804502]; LGALS9 (BioGRID) [PMID 31995728]; LIG3 (BioGRID) [PMID 27248496, 30804502]; LIN37 (IntAct/BioGRID) [PMID 17531812, 30804502]; LIN52 (BioGRID) [PMID 30804502]; LIN54 (IntAct/BioGRID) [PMID 17531812, 30804502]; LIN9 (BioGRID) [PMID 30804502]; LINC00479 (BIND) [PMID 15345777]; LLPH (BioGRID) [PMID 30804502]; LMNA (BioGRID) [PMID 25948554, 27248496, 30419336, 30804502]; LMNB1 (BioGRID) [PMID 30804502, 35271311]; LMNB2 (BioGRID) [PMID 30804502]; LMO3 (IntAct) [PMID 32814053]; LMO7 (BioGRID) [PMID 30804502]; LOXL2 (BioGRID) [PMID 31409639]; LRBA (BIND) [PMID 15616580]; LRIF1 (BioGRID) [PMID 30804502]; LRPPRC (IntAct/BioGRID) [PMID 24502978, 27248496]; LRRC59 (BioGRID) [PMID 30804502]; LRRK2 (IntAct) [PMID 31046837]; LRWD1 (BioGRID) [PMID 20850016, 27248496, 30804502]; LSM2 (BioGRID) [PMID 30804502]; LSM3 (BioGRID) [PMID 30804502].
H4C3 interacts with LSM4 (BioGRID) [PMID 30804502]; LSM5 (BioGRID) [PMID 30804502]; LSM6 (BioGRID) [PMID 30804502]; LSM7 (BioGRID) [PMID 30804502]; LTF (BIND) [PMID 15688037]; LUC7L (BioGRID) [PMID 30804502]; LUC7L2 (BioGRID) [PMID 30804502]; LUC7L3 (BioGRID) [PMID 30804502]; LUZP4 (BioGRID) [PMID 25662211]; LYAR (BioGRID) [PMID 30804502]; MACO1 (BioGRID) [PMID 30804502]; MACROH2A1 (BIND/IntAct/BioGRID) [PMID 16107708, 24502978, 25417162, 27248496, 33961781]; MACROH2A2 (BioGRID) [PMID 33961781]; MAFF (BioGRID) [PMID 30804502]; MAFG (BioGRID) [PMID 30804502]; MAFK (BioGRID) [PMID 30804502]; MAGOH (IntAct/BioGRID) [PMID 23084401]; MAGOHB (BioGRID) [PMID 30804502]; MAGT1 (BioGRID) [PMID 30804502]; MALAT1 (BioGRID) [PMID 28973437]; MANF (BIND) [PMID 15688037]; MAP1B (BioGRID) [PMID 27248496]; MAP3K1 (IntAct) [PMID 14743216]; MAP3K3 (IntAct) [PMID 14743216]; MAP3K7 (BIND/IntAct) [PMID 14743216, 15688035].
H4C3 interacts with MAP4K4 (BioGRID) [PMID 35271311]; MAP7 (BioGRID) [PMID 30804502]; MAP7D1 (BioGRID) [PMID 30804502]; MAP7D3 (BioGRID) [PMID 30804502]; MAPK1 (BioGRID) [PMID 19847302]; MAPK3 (BioGRID) [PMID 19847302]; MAPKAPK3 (BIND) [PMID 15688037]; MAPT (IntAct) [PMID 35063084]; MARS1 (BIND) [PMID 15616580]; MATR3 (BioGRID) [PMID 30804502]; MAU2 (BioGRID) [PMID 30804502]; MAX (BioGRID) [PMID 30804502]; MAZ (BioGRID) [PMID 30804502]; MBD1 (BioGRID) [PMID 30804502]; MBD2 (BioGRID) [PMID 30804502]; MBD3 (BioGRID) [PMID 30804502]; MBD4 (BioGRID) [PMID 30804502]; MBD5 (BioGRID) [PMID 36180891]; MBD6 (BioGRID) [PMID 36180891]; MBIP (BioGRID) [PMID 30804502]; MBTD1 (IntAct/BioGRID) [PMID 27153538, 30804502]; MCCC1 (BioGRID) [PMID 30804502]; MCCC2 (BioGRID) [PMID 30804502]; MCM10 (BioGRID) [PMID 35271311]; MCM2 (IntAct/DIP/BioGRID) [PMID 19862764, 25963833, 26167883, 27248496, 28514442, 33961781].
H4C3 interacts with MCM3 (IntAct/BioGRID) [PMID 19862764]; MCM4 (IntAct/BioGRID) [PMID 19862764, 27248496, 28514442, 33961781]; MCM5 (IntAct/BioGRID) [PMID 19862764, 25963833]; MCM6 (IntAct/BioGRID) [PMID 19862764, 27248496, 28514442, 33961781]; MCM7 (IntAct/BioGRID) [PMID 19862764, 27248496, 28514442, 33961781]; MCPH1 (BioGRID) [PMID 30804502]; MCRS1 (BioGRID) [PMID 30804502]; MDC1 (BioGRID) [PMID 27248496, 30804502]; MDFI (BIND) [PMID 15688035]; MDM2 (BIND) [PMID 15546622, 15616580]; MDN1 (BioGRID) [PMID 27248496, 30804502]; ME1 (BIND) [PMID 15688035]; MEAF6 (BioGRID) [PMID 30804502]; MECOM (BioGRID) [PMID 23858473, 30804502]; MECP2 (BioGRID) [PMID 21278419, 30804502]; MED1 (BioGRID) [PMID 27248496, 30804502]; MED10 (BioGRID) [PMID 30804502]; MED13 (BIND) [PMID 15616580]; MED17 (BioGRID) [PMID 30804502]; MED29 (BioGRID) [PMID 30804502]; MED4 (BioGRID) [PMID 30804502]; MED6 (BioGRID) [PMID 30804502]; MED9 (BioGRID) [PMID 30804502]; MEN1 (BioGRID) [PMID 14992727, 30804502]; MEPCE (BioGRID) [PMID 29845934].
H4C3 interacts with METAP2 (BIND) [PMID 15616580]; METTL1 (DIP) [PMID 26751069]; METTL14 (IntAct/BioGRID) [PMID 29507755]; METTL3 (IntAct/BioGRID) [PMID 29507755]; MFAP1 (BioGRID) [PMID 30804502]; MGA (BioGRID) [PMID 30804502]; MGMT (BIND/BioGRID) [PMID 15765097, 16226712]; MICALL2 (BioGRID) [PMID 36307841]; MIDEAS (BioGRID) [PMID 30804502]; MIER1 (BioGRID) [PMID 30804502]; MIF (BioGRID) [PMID 27248496]; MIS18A (BIND) [PMID 15345777]; MISP (BioGRID) [PMID 30804502]; MITF (BioGRID) [PMID 30804502]; MKI67 (BioGRID) [PMID 30804502]; MKRN2 (BIND) [PMID 15688037]; MLH1 (BIND) [PMID 15688037]; MLLT1 (BioGRID) [PMID 25921070, 30804502]; MLX (BioGRID) [PMID 30804502]; MLXIP (BioGRID) [PMID 30804502]; MLXIPL (BioGRID) [PMID 30804502]; MME (BIND) [PMID 15688037]; MMS22L (IntAct/BioGRID) [PMID 28514442, 33961781]; MNT (BioGRID) [PMID 30804502]; MOGS (BioGRID) [PMID 30804502].
H4C3 interacts with MORF4L1 (BioGRID) [PMID 30804502]; MORF4L2 (BioGRID) [PMID 30804502]; MPG (BioGRID) [PMID 30804502]; MPHOSPH8 (BioGRID) [PMID 30804502, 35831314]; MRE11 (BioGRID) [PMID 27248496, 30804502, 32966758]; MRGBP (BioGRID) [PMID 30804502]; MRPS14 (BioGRID) [PMID 33961781]; MSANTD3 (BioGRID) [PMID 30804502]; MSH2 (BioGRID) [PMID 30804502]; MSH3 (BioGRID) [PMID 27248496, 30804502]; MSL1 (BioGRID) [PMID 30804502]; MSL2 (BioGRID) [PMID 21726816, 30804502]; MSL3 (BioGRID) [PMID 16227571, 20943666, 30804502]; MTA1 (IntAct/BioGRID) [PMID 26028330, 30804502]; MTA2 (IntAct/BioGRID) [PMID 21983900, 27248496, 30804502]; MTDH (BioGRID) [PMID 30804502]; MTF1 (BioGRID) [PMID 28416769]; MTF2 (BioGRID) [PMID 30804502]; MTNAP1 (BioGRID) [PMID 30804502]; MTO1 (BIND) [PMID 15688035]; MTREX (BioGRID) [PMID 30804502]; MTUS1 (BIND) [PMID 15765097]; MUS81 (BioGRID) [PMID 30804502]; MVP (BioGRID) [PMID 33961781]; MXD4 (BioGRID) [PMID 30804502].
H4C3 interacts with MXI1 (BioGRID) [PMID 30804502]; MYB (BioGRID) [PMID 29954426]; MYBBP1A (BioGRID) [PMID 27248496, 30804502]; MYBL2 (BioGRID) [PMID 30804502]; MYC (BIND/IntAct/BioGRID) [PMID 15765097, 23079660, 29467282, 30804502, 35013218, 36424410]; MYCN (BioGRID) [PMID 35013218]; MYH10 (BioGRID) [PMID 27248496]; MYH8 (IntAct/BioGRID) [PMID 28514442]; MYH9 (BioGRID) [PMID 30804502]; MYL6 (BioGRID) [PMID 30804502]; MYLK (BIND) [PMID 15765097]; MYLK2 (IntAct/BioGRID) [PMID 31980649]; MYO1E (BioGRID) [PMID 35271311]; MYPOP (BioGRID) [PMID 30804502]; NAA40 (IntAct/DIP/BioGRID) [PMID 25619998, 30804502, 33916271]; NAB2 (BIND) [PMID 15616580]; NAIF1 (BioGRID) [PMID 30804502]; NAP1L1 (IntAct/BioGRID) [PMID 24463511, 24502978, 27248496, 30902546]; NAP1L4 (BioGRID) [PMID 9325046, 27248496]; NAPSA (BioGRID) [PMID 30804502]; NASP (IntAct/BioGRID) [PMID 19862764, 20167597, 28514442, 29104064, 33961781, 34786730 and 1 more]; NAT10 (BioGRID) [PMID 30804502]; NBN (BioGRID) [PMID 30804502]; NCAM2 (BIND) [PMID 15345777]; NCAPD3 (BioGRID) [PMID 30804502].
H4C3 interacts with NCAPH (BioGRID) [PMID 27248496]; NCAPH2 (BioGRID) [PMID 30804502]; NCBP2 (IntAct/BioGRID) [PMID 30804502, 32960270]; NCBP2AS2 (BioGRID) [PMID 30804502]; NCBP3 (IntAct/BioGRID) [PMID 32960270, 34079125]; NCK1 (BioGRID) [PMID 35271311]; NCL (BioGRID) [PMID 30804502, 35831314]; NCLN (BioGRID) [PMID 30804502]; NCOA2 (BioGRID) [PMID 14747462]; NCOA3 (BioGRID) [PMID 11163245, 14747462]; NCOA4 (BIND) [PMID 15870692]; NCOA5 (BioGRID) [PMID 30804502]; NCOA6 (BioGRID) [PMID 30804502]; NCOR1 (BioGRID) [PMID 15832170, 30804502]; NCOR2 (BIND/BioGRID) [PMID 12840002, 15616580, 15832170, 30804502]; NDC1 (BioGRID) [PMID 30804502]; NDN (BioGRID) [PMID 32529326]; NDUFA5 (BioGRID) [PMID 30804502]; NDUFB10 (BioGRID) [PMID 30804502]; NDUFS6 (BioGRID) [PMID 30804502]; NDUFS8 (BioGRID) [PMID 30804502]; NEB (IntAct/BioGRID) [PMID 30021884]; NECAP1 (BioGRID) [PMID 35271311]; NEK1 (BIND) [PMID 15616580]; NEK2 (BioGRID) [PMID 29863498].
H4C3 interacts with NEMP1 (BioGRID) [PMID 30804502]; NFE2L2 (BioGRID) [PMID 30804502]; NFIA (BioGRID) [PMID 30804502]; NFIB (BioGRID) [PMID 30804502]; NFIC (BioGRID) [PMID 30804502]; NFIL3 (BioGRID) [PMID 30804502]; NFIX (BioGRID) [PMID 30804502]; NFKB1 (IntAct) [PMID 25609649]; NFKBIL1 (BioGRID) [PMID 30804502]; NFRKB (BioGRID) [PMID 30804502]; NFX1 (BioGRID) [PMID 17267499]; NFXL1 (BioGRID) [PMID 30804502]; NGDN (BioGRID) [PMID 30804502]; NHP2 (BioGRID) [PMID 30804502]; NIFK (BioGRID) [PMID 30804502]; NINL (BioGRID) [PMID 28718761]; NIP7 (BioGRID) [PMID 30804502]; NIPBL (BioGRID) [PMID 30804502]; NKRF (BioGRID) [PMID 30804502]; NKTR (BioGRID) [PMID 30804502]; NKX2-1 (BioGRID) [PMID 28192407]; NLGN1 (IntAct) [PMID 24502978]; NME2 (BioGRID) [PMID 27248496]; NOC2L (BioGRID) [PMID 16322561, 30804502]; NOL10 (BioGRID) [PMID 30804502].
H4C3 interacts with NOL11 (BioGRID) [PMID 30804502]; NOL7 (BioGRID) [PMID 30804502]; NOL8 (BioGRID) [PMID 30804502]; NOL9 (BioGRID) [PMID 30804502]; NOLC1 (IntAct/BioGRID) [PMID 24502978, 30804502]; NOM1 (BioGRID) [PMID 30804502]; NONO (BioGRID) [PMID 30804502]; NOP10 (BioGRID) [PMID 30804502]; NOP16 (BioGRID) [PMID 30804502]; NOP2 (BioGRID) [PMID 30804502]; NOP56 (BioGRID) [PMID 27248496, 30804502]; NOP58 (BioGRID) [PMID 27248496, 30804502]; NOP9 (BioGRID) [PMID 30804502]; NPAT (IntAct/BioGRID) [PMID 28514442, 33961781]; NPM1 (IntAct/BioGRID) [PMID 16107701, 19862764, 20080577, 24502978, 29104064, 30804502 and 2 more]; NPM3 (BioGRID) [PMID 30804502]; NR2C2 (BioGRID) [PMID 30463901, 30804502]; NR2F1 (BioGRID) [PMID 30804502]; NR3C1 (BioGRID) [PMID 35124280]; NR4A1 (BioGRID) [PMID 30804502]; NRIP1 (BIND) [PMID 15345777]; NSD1 (BioGRID) [PMID 21806967, 24412544, 25494638, 30804502]; NSD2 (BioGRID) [PMID 25494638, 30804502, 31248990]; NSD3 (BioGRID) [PMID 25494638, 30804502]; NSUN5P2 (IntAct) [PMID 24502978].
H4C3 interacts with NTHL1 (BioGRID) [PMID 30804502]; NTRK1 (BIND/BioGRID) [PMID 15870692, 25921289]; NTS (BIND) [PMID 15616580]; NUCKS1 (BioGRID) [PMID 35271311]; NUDCD2 (BioGRID) [PMID 32665550]; NUDT21 (BioGRID) [PMID 30804502]; NUMA1 (BioGRID) [PMID 27248496, 30804502, 35271311]; NUP107 (BioGRID) [PMID 30804502]; NUP133 (BioGRID) [PMID 30804502]; NUP153 (BioGRID) [PMID 27248496, 30804502]; NUP188 (BioGRID) [PMID 30804502]; NUP205 (IntAct) [PMID 24502978]; NUP214 (BioGRID) [PMID 30804502]; NUP43 (BioGRID) [PMID 30804502, 37689310]; NUP50 (BioGRID) [PMID 30804502]; NUP62 (BioGRID) [PMID 30804502]; NUP88 (BioGRID) [PMID 30804502]; NUP93 (BioGRID) [PMID 30804502]; NUP98 (BioGRID) [PMID 30804502]; NUPR1 (BioGRID) [PMID 32780723]; NUSAP1 (BioGRID) [PMID 30804502]; NXF1 (BioGRID) [PMID 30804502]; OBSL1 (BioGRID) [PMID 24711643]; OGT (BioGRID) [PMID 30804502]; ONECUT2 (BioGRID) [PMID 30804502].
H4C3 interacts with ORC1 (IntAct/BioGRID) [PMID 22398447, 30804502, 31160578, 34581668]; ORC2 (BioGRID) [PMID 20850016, 30804502]; ORC3 (BioGRID) [PMID 20850016, 27248496, 30804502]; ORC4 (BioGRID) [PMID 20850016]; ORC5 (BioGRID) [PMID 20850016, 30804502]; OSBP (BioGRID) [PMID 22863883]; OSBPL3 (BioGRID) [PMID 30804502]; OSTM1 (BIND) [PMID 15688035]; OTX1 (BioGRID) [PMID 30804502]; OVOL2 (BioGRID) [PMID 35896951]; PABPC1 (BioGRID) [PMID 35831314]; PABPC4 (BioGRID) [PMID 27248496]; PABPN1 (BioGRID) [PMID 30804502]; PADI4 (BIND) [PMID 15345777]; PAF1 (BioGRID) [PMID 30804502]; PAGE5 (BioGRID) [PMID 33961781]; PAGR1 (BioGRID) [PMID 30804502]; PAK1 (BIND/BioGRID) [PMID 15864311]; PAK2 (BioGRID) [PMID 21724829]; PALB2 (BioGRID) [PMID 30804502, 32041954]; PAM16 (BioGRID) [PMID 30804502]; PAN2 (BioGRID) [PMID 23398456]; PARP1 (IntAct/BioGRID) [PMID 19470756, 20525793, 24463511, 27248496, 30804502, 33961781 and 2 more]; PARP10 (BIND/BioGRID) [PMID 15674325]; PARP2 (BioGRID) [PMID 27248496, 30804502, 33961781].
H4C3 interacts with PATZ1 (BioGRID) [PMID 30804502]; PAX6 (BioGRID) [PMID 30804502]; PAXBP1 (BIND/BioGRID) [PMID 15345777, 30804502]; PAXIP1 (BioGRID) [PMID 30804502]; PBK (BIND) [PMID 15765097]; PBRM1 (BioGRID) [PMID 20368734, 27248496, 30804502]; PC (BioGRID) [PMID 30804502]; PCBP1 (BioGRID) [PMID 30804502]; PCBP2 (BioGRID) [PMID 30804502]; PCCA (BioGRID) [PMID 30804502]; PCGF1 (BioGRID) [PMID 30804502]; PCGF6 (BioGRID) [PMID 30804502]; PCNA (DIP/BioGRID) [PMID 26751069, 27248496]; PDCD11 (BioGRID) [PMID 30804502]; PDE10A (BIND) [PMID 15688035]; PDGFC (BIND) [PMID 15616580]; PDS5A (BioGRID) [PMID 27248496, 30804502]; PDS5B (BioGRID) [PMID 27248496]; PELP1 (BioGRID) [PMID 15456770, 30804502]; PENK (BIND) [PMID 15765097]; PES1 (BioGRID) [PMID 27248496]; PEX11B (BioGRID) [PMID 30804502]; PFDN5 (BIND) [PMID 15616580]; PGAM5 (BioGRID) [PMID 30804502]; PGR (BIND) [PMID 15019994].
H4C3 interacts with PHB1 (BioGRID) [PMID 27025967, 30804502]; PHC2 (BioGRID) [PMID 30804502]; PHC3 (BioGRID) [PMID 30804502]; PHF1 (BioGRID) [PMID 29846670]; PHF12 (BioGRID) [PMID 30804502]; PHF14 (BioGRID) [PMID 27248496, 30804502]; PHF2 (BioGRID) [PMID 30804502]; PHF20 (IntAct/BioGRID) [PMID 16415788, 22449972, 30804502]; PHF20L1 (IntAct) [PMID 16415788]; PHF21A (BioGRID) [PMID 30804502]; PHF3 (BioGRID) [PMID 30804502]; PHF5A (BioGRID) [PMID 30804502]; PHF6 (BioGRID) [PMID 27248496]; PHF8 (BioGRID) [PMID 20622853, 30804502]; PHGDH (BioGRID) [PMID 36147463]; PHIP (BioGRID) [PMID 29089422]; PHRF1 (BioGRID) [PMID 30804502]; PIGR (BioGRID) [PMID 34638806]; PIH1D1 (BioGRID) [PMID 28515276]; PINK1 (BioGRID) [PMID 31300519]; PITX1 (BioGRID) [PMID 30804502]; PKD2 (BIND) [PMID 15616580]; PKP3 (BioGRID) [PMID 30804502]; PLEKHA4 (BioGRID) [PMID 31091453]; PLRG1 (BioGRID) [PMID 27248496, 30804502].
H4C3 interacts with PML (BioGRID) [PMID 17239008]; PNISR (BioGRID) [PMID 30804502]; PNKP (BioGRID) [PMID 27248496, 30804502]; PNN (BioGRID) [PMID 30804502]; POGZ (BioGRID) [PMID 27248496, 30804502]; POLA1 (BioGRID) [PMID 30104407]; POLB (BioGRID) [PMID 30804502]; POLDIP3 (BioGRID) [PMID 27248496, 30804502]; POLE3 (BioGRID) [PMID 30804502]; POLR1A (BioGRID) [PMID 27248496]; POLR1C (BioGRID) [PMID 30804502]; POLR1E (BioGRID) [PMID 30804502]; POLR1G (BioGRID) [PMID 30804502]; POLR2A (BioGRID) [PMID 30804502, 35831314]; POLR2B (BioGRID) [PMID 30804502]; POLR2C (BioGRID) [PMID 30804502]; POLR2D (BioGRID) [PMID 30804502, 35271311]; POLR2E (BioGRID) [PMID 30804502]; POLR2F (BioGRID) [PMID 30804502]; POLR2H (BioGRID) [PMID 30804502]; POLR2I (BioGRID) [PMID 30804502]; POLR2K (BioGRID) [PMID 30804502]; POLR2L (BioGRID) [PMID 30804502]; POLR3E (BioGRID) [PMID 30804502]; POM121C (BioGRID) [PMID 30804502].
H4C3 interacts with POP1 (BioGRID) [PMID 27248496, 30804502]; POPDC2 (BIND) [PMID 15688037]; POT1 (BioGRID) [PMID 30804502]; PPAN (BioGRID) [PMID 27248496]; PPHLN1 (BioGRID) [PMID 30804502]; PPIG (BioGRID) [PMID 30804502]; PPIH (BioGRID) [PMID 30804502]; PPIL4 (IntAct) [PMID 30021884]; PPM1G (BioGRID) [PMID 22863883]; PPM1H (IntAct) [PMID 31663853]; PPP1CA (BioGRID) [PMID 30804502]; PPP1CB (BioGRID) [PMID 27248496, 30804502]; PPP1CC (BioGRID) [PMID 30344098, 30804502]; PPP1R10 (BioGRID) [PMID 30804502]; PPP2R1A (BioGRID) [PMID 27248496, 30804502]; PPTC7 (BioGRID) [PMID 33961781]; PQBP1 (BioGRID) [PMID 30804502]; PRAME (IntAct/BioGRID) [PMID 23460923]; PRC1 (BioGRID) [PMID 30804502, 31586073]; PRDM11 (BioGRID) [PMID 30804502]; PRDM13 (IntAct/BioGRID) [PMID 24981860]; PRDM2 (BIND/BioGRID) [PMID 15765097, 30804502]; PRDX3 (BioGRID) [PMID 27248496]; PREB (BioGRID) [PMID 30804502]; PRICKLE4 (BIND) [PMID 15688035].
H4C3 interacts with PRKAB2 (IntAct) [PMID 24625528]; PRKACB (BioGRID) [PMID 34244791]; PRKAR2A (BioGRID) [PMID 27248496]; PRKCA (IntAct) [PMID 32814053]; PRKCB (IntAct/BioGRID) [PMID 31980649]; PRKDC (IntAct/BioGRID) [PMID 24463511, 24502978, 27248496, 30804502]; PRKN (BioGRID) [PMID 24244333, 32929329, 35256949, 35509820]; PRMT1 (IntAct/DIP/BioGRID) [PMID 11387442, 12704081, 15911693, 17043108, 17264152, 17426288 and 5 more]; PRMT3 (BioGRID) [PMID 22863883]; PRMT5 (IntAct/DIP/BioGRID) [PMID 14559996, 15485929, 15670829, 18404153, 20951943, 23071334 and 4 more]; PRMT6 (BioGRID) [PMID 18079182, 23349634]; PRMT7 (BioGRID) [PMID 17048991]; PRMT8 (BioGRID) [PMID 16051612, 17925405]; PRP4K (BioGRID) [PMID 27248496, 30804502]; PRPF19 (BioGRID) [PMID 30804502]; PRPF3 (BioGRID) [PMID 27248496, 30804502]; PRPF31 (BioGRID) [PMID 27248496, 30804502]; PRPF38A (BioGRID) [PMID 30804502]; PRPF4 (BioGRID) [PMID 30804502]; PRPF40A (BioGRID) [PMID 30804502]; PRPF6 (BioGRID) [PMID 27248496, 30804502]; PRPF8 (BioGRID) [PMID 28515276, 30804502]; PRR12 (BioGRID) [PMID 30804502]; PRSS21 (BioGRID) [PMID 30804502]; PSCA (BIND) [PMID 15765097].
H4C3 interacts with PSIP1 (BioGRID) [PMID 30804502]; PSME4 (IntAct/BioGRID) [PMID 23706739, 32447347]; PSMG1 (BIND) [PMID 15345777]; PTBP1 (BioGRID) [PMID 30804502]; PTCD3 (BioGRID) [PMID 35831314]; PTPN13 (BIND) [PMID 15616580]; PTPN6 (BioGRID) [PMID 35938192]; PTPRF (IntAct/BioGRID) [PMID 30021884]; PTPRG (BIND) [PMID 15688037]; PTRH2 (BioGRID) [PMID 30804502]; PURA (BioGRID) [PMID 27248496]; PURB (BioGRID) [PMID 27248496]; PVT1 (BIND) [PMID 15765097]; PWP2 (IntAct) [PMID 24502978]; PWWP2A (BioGRID) [PMID 30804502]; PXK (BIND) [PMID 15688037]; PXN (BIND) [PMID 15163412]; PYHIN1 (IntAct/BioGRID) [PMID 25665578]; QARS1 (BioGRID) [PMID 27248496]; QSER1 (BioGRID) [PMID 30804502]; RAB1A (IntAct) [PMID 24502978]; RAB3B (BioGRID) [PMID 34079125]; RABL3 (BioGRID) [PMID 30804502]; RACGAP1 (BioGRID) [PMID 27248496, 30804502]; RACK1 (BioGRID) [PMID 20410295].
H4C3 interacts with RAD18 (BioGRID) [PMID 30804502, 31076518]; RAD21 (BioGRID) [PMID 22145905, 27248496, 30804502]; RAD23A (BioGRID) [PMID 32209475]; RAD23B (BioGRID) [PMID 27248496, 30804502]; RAD50 (BioGRID) [PMID 30804502]; RAD51B (BIND/IntAct) [PMID 14595808]; RAE1 (BioGRID) [PMID 30804502]; RAG1 (BioGRID) [PMID 20122409]; RAI1 (BioGRID) [PMID 27248496, 30804502]; RALBP1 (IntAct/BioGRID) [PMID 31980649]; RALY (IntAct/BioGRID) [PMID 24502978, 30804502]; RALYL (IntAct) [PMID 24502978]; RAN (IntAct/BioGRID) [PMID 30021884, 30804502]; RANBP2 (BioGRID) [PMID 27248496, 30804502]; RANGAP1 (BioGRID) [PMID 27248496, 30804502]; RAPGEF2 (BioGRID) [PMID 25332235]; RARA (BioGRID) [PMID 16107701, 20080577, 29104064, 30804502, 34079125, 35831314]; RARB (BIND) [PMID 15688037]; RASAL1 (BIND) [PMID 15616580]; RAVER1 (BioGRID) [PMID 30804502]; RB1 (IntAct/BioGRID) [PMID 19249677]; RBBP4 (BIND/IntAct/BioGRID) [PMID 8858152, 9427644, 12628926, 19862764, 23178455, 24920672 and 7 more]; RBBP5 (BioGRID) [PMID 27248496, 30804502]; RBBP6 (BioGRID) [PMID 30804502]; RBBP7 (IntAct/DIP/BioGRID) [PMID 9427644, 18571423, 19862764, 20953179, 28514442, 29104064 and 2 more].
H4C3 interacts with RBBP8 (BioGRID) [PMID 31636387]; RBFOX2 (BioGRID) [PMID 30804502]; RBM10 (BioGRID) [PMID 27248496, 30804502]; RBM14 (BioGRID) [PMID 30804502]; RBM15 (BioGRID) [PMID 30804502]; RBM15B (BioGRID) [PMID 30804502]; RBM17 (BioGRID) [PMID 30804502]; RBM22 (BioGRID) [PMID 30804502]; RBM25 (BioGRID) [PMID 30804502]; RBM27 (BioGRID) [PMID 30804502]; RBM28 (BioGRID) [PMID 30804502]; RBM3 (BioGRID) [PMID 30804502]; RBM39 (BioGRID) [PMID 28302793, 30804502]; RBM4 (BioGRID) [PMID 30804502]; RBM42 (BioGRID) [PMID 30804502]; RBM45 (IntAct/BioGRID) [PMID 26979993]; RBM5 (BioGRID) [PMID 30804502]; RBM7 (BioGRID) [PMID 30804502]; RBM8A (BioGRID) [PMID 30804502]; RBMS3 (BIND) [PMID 15688037]; RBMX (BioGRID) [PMID 30804502]; RBMX2 (BioGRID) [PMID 30804502]; RBPJ (BioGRID) [PMID 30804502]; RBSN (BIND) [PMID 15688037]; RBX1 (BioGRID) [PMID 22863883, 30349055, 30804502].
H4C3 interacts with RC3H1 (BioGRID) [PMID 30209976]; RC3H2 (BioGRID) [PMID 30209976]; RCC1 (IntAct/BioGRID) [PMID 20347844, 30021884, 30804502]; RCC2 (BioGRID) [PMID 30804502]; RCHY1 (BioGRID) [PMID 34091597]; RCOR1 (BioGRID) [PMID 30804502]; RCOR3 (BioGRID) [PMID 30804502]; RECQL4 (BioGRID) [PMID 29229926]; RECQL5 (BioGRID) [PMID 30804502]; REEP4 (BioGRID) [PMID 30804502]; REEP5 (BioGRID) [PMID 34079125]; REST (BioGRID) [PMID 27976729, 30804502]; RFC1 (BIND/BioGRID) [PMID 15616580, 27248496, 30804502]; RFC2 (BioGRID) [PMID 27248496, 30804502]; RFC3 (BioGRID) [PMID 27248496, 30804502]; RFC4 (BioGRID) [PMID 27248496, 30804502]; RFC5 (BioGRID) [PMID 27248496, 30804502]; RFWD3 (BioGRID) [PMID 30804502]; RFX5 (BioGRID) [PMID 30804502]; RFX7 (BioGRID) [PMID 30804502]; RFXANK (BioGRID) [PMID 30804502]; RFXAP (BioGRID) [PMID 30804502]; RGPD3 (BioGRID) [PMID 30804502]; RIC1 (IntAct) [PMID 24502978]; RIF1 (BioGRID) [PMID 27248496, 30804502].